# peptidyl-arginine modification

Organism: Dictyostelium discoideum
Source: Gene Ontology annotations
Aspect: biological process
Evidence codes: ISS sequence or structural similarity

The modification of peptidyl-arginine.

Genes annotated directly (1):
- prmt1 (protein arginine methyltransferase): acts upstream of or within, ISS

Identifier: GO:0018195
Parent terms: is a protein modification process
